Compound: glyceryl trinitrate
Species: Homo sapiens
Database: DrugCentral

Targets (5):
- GUCY1B2 (guanylate cyclase 1 soluble subunit beta 2 (pseudogene)): activator; mechanism of action; enzyme
- GUCY1A1 (guanylate cyclase 1 soluble subunit alpha 1): activator; mechanism of action; enzyme
- GUCY1A2 (guanylate cyclase 1 soluble subunit alpha 2): activator; mechanism of action; enzyme
- NPR1 (natriuretic peptide receptor 1): enzyme
- GUCY1B1 (guanylate cyclase 1 soluble subunit beta 1): activator; mechanism of action; enzyme
